Williopsis jadinii: curated Gene Ontology annotations
Source: UniProt-GOA
Evidence codes: EXP inferred from experiment; ISS sequence or structural similarity

glyoxysome (cellular component, GO:0009514)
- ICL1 (Isocitrate lyase): located in, ISS

mitochondrial inner membrane (cellular component, GO:0005743)
- QCR7 (Cytochrome b-c1 complex subunit 7): located in, ISS

glucose-6-phosphate dehydrogenase activity (molecular function, GO:0004345)
- P11410 (Glucose-6-phosphate 1-dehydrogenase): enables, ISS

hydroxymethylglutaryl-CoA reductase (NADPH) activity (molecular function, GO:0004420)
- HMG (3-hydroxy-3-methylglutaryl-coenzyme A reductase): enables, EXP PMID:9647847

isocitrate lyase activity (molecular function, GO:0004451)
- ICL1: enables, ISS

methylisocitrate lyase activity (molecular function, GO:0046421)
- ICL1: enables, ISS
